Resolution of AP sites via the single-nucleotide replacement pathway
Homo sapiens, Harmonizome dataset Reactome Pathways

Link: http://www.reactome.org/PathwayBrowser/#/R-HSA-110381
Set type: pathway
Association: protein-pathway associations from curated pathways
Measurement: association by literature curation

Genes (13):
APEX1, CCNO, LIG3, MBD4, MPG, MUTYH, NTHL1, OGG1, POLB, SMUG1, TDG, UNG, XRCC1
